Transcription factor: NR2E3 (nuclear receptor subfamily 2 group E member 3)
Species: Homo sapiens
Database: ChEA3 tissue library, all tissues
Content: genes co-expressed with the factor in samples of this tissue

Co-expressed genes (300):
LYPD1, TRAV6, RP11-874G11.1, RP11-247I13.6, GRIK4, NPM1P38, RP11-343C2.7, COX20P2, IL17F, MTND5P16, NHEJ1, CYCSP38, POP5, SERPINE3, HNRNPA1P34, BANP, CTC-563A5.4, GNRH2, HMGB1P4, AC004019.10, CR848007.2, NDUFS3, DHX8, EIF4E2, RBM17P3,
C2orf92, FCF1P2, FBXO24, RP11-430H12.2, FAM171B, ZNF626, RFPL3S, SERTM2, CCDC169, LGSN, ZNF382, CTC-539A10.7, TAS2R12P, TAS2R18P, TP53BP2, BCL11A, CATSPER2, CTD-2568A17.1, STON1-GTF2A1L, CCDC142, RP1-149A16.16, TAF7L, SOX12, ZGLP1, RP13-726E6.2,
ENPP7P4, CH17-140K24.5, GRIP2, RP11-466G12.2, YAF2, SNRPGP18, HDAC1P2, SYBU, NFATC1, SNCAIP, METTL14, TMEM105, WNK3, DBIL5P2, RP11-403I13.4, RP11-453N18.1, SLC1A6, NTRK3, TYW5, RP3-348I23.3, IL2RA, PTBP2, ERVFRD-3, AC009977.1, YTHDF3,
RP11-141C7.5, RANP5, ZNF518A, NPAT, METTL17, RP3-363L9.1, ZNF440, BMS1P2, RANBP17, MMS22L, RBM4B, ENPP7P8, OCLM, RP11-532L16.1, TMPRSS12, SUSD1, TXK, ATP6V1G1P7, RP4-673D20.6, RFC1, SPTLC1P1, DCC, USP16, GLI3, RASGRP1,
RP11-3K24.3, RPL12P20, RP4-635E18.9, GEMIN6, LCT, AC011043.1, RPS3P2, GTF2IRD1, DEDD, LIX1, NSUN3, SETMAR, ZFP30, LINC00674, TPTE2P2, CPB1, TRMT112P6, RP11-972K6.1, AC006042.8, AC004381.8, WNT9B, FER1L5, MUSK, MNAT1, HSPD1P10,
COX6A1P3, RP11-574E24.3, FUT8, FAM162A, RP11-546B8.5, DEFB109D, DHX33, ADAD2, BMS1P7, ARIH2, TRIM36, ST13P20, STX8P1, AC005776.1, HNRNPA1P7, DELEC1, ZNF280C, ZNF410, AC006355.3, TUBA1A, FAM181A, ABHD1, RP11-288K12.1, RPL23AP18, PKD2L2,
CATSPERB, PON2, CYP20A1, MS4A18, POTEE, ANAPC5, FEZF1, RP11-343C2.9, RP11-606M12.1, RP11-147K6.1, TMEM47, KBTBD11-OT1, BMS1P1, RP11-345K20.2, CCDC150, CABP4, RPL23AP51, NXNL2, RP4-777O23.3, SCAMP1, RP11-123K3.4, RP11-526A4.1, RP11-328L11.1, ASPA, TMC2,
TRPM6, AL365202.1, WDR41, NR2C1, EFCAB5, SPICE1, COX6A1P2, BEAN1, CTD-2547E10.6, CTD-2517O10.5, VN1R81P, ZNF197, SMIM31, RP11-631M6.2, CD99P1, HIGD1AP17, VPS11, PSMD12, NFIB, IGDCC4, WFIKKN2, RP11-392E22.5, RP11-392E22.9, RP11-674I16.2, AC131097.4,
XX-FW81066F1.2, CHRNA4, ENPP7P1, TCF23, DNM1P51, LMOD1, TCTN1, RP11-1223D19.1, RP11-460N20.7, ZNF839, FAAP20, CNOT2, RP11-578F21.3, RP5-937E21.8, PPP1R2, NVL, THUMPD1, UBE2D3P2, RP11-203I2.2, CEP15, CCDC82, FAM76A, CTC-281F24.3, STAG3L4, RP11-43F13.1,
SNAPC1, PAAF1, IGFL4, BMS1P3, RSPO3, CSPG4P11, EFL1P1, SUGT1P1, SUGT1, RP11-18M17.1, RNASE4, ARF4P2, NKAIN4, ZNF761, NKTR, CLDN22, DZANK1, PSMD10P1, MORN2, OR52K3P, MT1B, AP002962.1, RP11-23J9.7, CLSTN2, AC007347.1,
XKR5, FAM234B, STKLD1, LRRC49, RAB40A, OR7D2, AC000041.10, ERCC4, RP11-402G3.3, WARS1, RP11-80H18.3, ST13P6, RP11-1221G12.2, KLHL28, RP11-382B18.5, IGHVII-23-1, SOX5, LYSMD1, POLR2MP1, C1orf167, CTD-2315A10.1, ZNF84, DNAL1, SCART1, GPR82,
OR2C3, AGKP1, CCDC18, VN1R76P, ANKRD36B, ANKRD62P1, RP11-113D6.10, SYNPO2, TRIM55, MEGF9, TENM4, RP11-106M3.2, ZNF19, CNGA3, AC027682.1, FIGN, RP11-505K9.3, LRP2BP, CNOT4, LCMT1, LAMTOR3P2, RP11-73B2.6, ANKRD45, CCDC138, RP11-537I16.2
